Organism: Escherichia coli K-12
Source: Gene Ontology annotations
Aspect: cellular component
Evidence codes: IDA direct assay

Genes annotated directly (1):
- seqA (negative modulator of initiation of replication): part of, IDA PMID:7553853

GO term: SeqA-DNA complex
A protein-DNA complex that contains an oligomer of SeqA bound to GATC sites in methylated or newly-synthesized, hemi-methylated double-stranded DNA, with preference for the latter. Binding of SeqA to hemimethylated DNA sequesters oriC, prevents re-methylation of DNA by Dam and in turn stops premature re-initiation of replication during one replication cycle.
Identifier: GO:1990097
Parent terms: is a protein-DNA complex
